# ribosomal subunit export from nucleus

Organism: Schizosaccharomyces pombe
Source: Gene Ontology annotations
Aspect: biological process
Evidence codes: IBA biological aspect of ancestor; IEA electronic annotation; ISO sequence orthology

The directed movement of a ribosomal subunit from the nucleus into the cytoplasm.

Genes annotated directly (2):
- SPOM_SPAC3F10.16C (HSR1-like GTP-binding protein): involved in, IBA
- tif6 (translation initiation factor-like ribosome biogenesis protein): involved in, IBA; IEA

Genes annotated directly: involved in, ISO (12):
nsp1, nup85, nup107, rae1, nxt1, nup40, nog1, nup44, nup155, nup124, nup146, nup189

Further genes annotated to more specific terms (18):
- bud20 (zinc finger ribosome biogenesis protein)
- bud23 (S-adenosylmethionine-dependent methyltransferase)
- crm1 (karyopherin/importin beta family nuclear export signal receptor Crm1)
- ltv1 (ribosome biogenesis protein Ltv1)
- mex67 (nucleoporin Mex67)
- nmd3 (export adaptor Nmd3)
- nog2 (ribosome export GTPase)
- nop9 (RNA-binding protein Nop9)
- nup120 (nucleoporin, WD repeat Nup120)
- nup82 (linker nucleoporin Nup82)
- rpl101 (60S ribosomal protein uL1)
- rpl102 (60S ribosomal protein uL1)
- sda1 (SDA1 family protein)
- spi1 (Ran GTPase Spi1)
- SPOM_SPCC23B6.02C (ribosome large subunit export factor)
- SPOM_SPCC613.08 (cyclin-dependent kinase regulator)
- ubi1 (ubiquitin-60S ribosomal protein L40 fusion protein)
- ubi2 (ubiquitin-60S ribosomal protein L40 fusion protein)

Identifier: GO:0000054
Synonyms: ribosomal subunit export from cell nucleus; ribosomal subunit export out of nucleus; ribosomal subunit transport from nucleus to cytoplasm; ribosomal subunit-nucleus export
Parent terms: is a ribosome localization; is a nuclear export; is a establishment of organelle localization; part of ribosome biogenesis
Child terms with annotated genes: ribosomal large subunit export from nucleus (15); ribosomal small subunit export from nucleus (6)
